# Atp6v1e2

Organism: Mus musculus
Source: miEAA, miRTarBase mature

microRNAs (5):
- mmu-miR-667-3p
- mmu-miR-489-3p
- mmu-miR-211-5p
- mmu-miR-204-5p
- mmu-miR-425-5p
